GO term: defense response to bacterium
Species: Homo sapiens
Database: Gene Ontology annotations
Description: Reactions triggered in response to the presence of a bacterium that act to protect the cell or organism.
Identifier: GO:0042742
Synonyms: defence response to bacteria; defence response to bacterium; defense response to bacteria
Parent terms: is a defense response; is a response to bacterium
Child terms with annotated genes: antibacterial humoral response (80); defense response to Gram-negative bacterium (101); defense response to Gram-positive bacterium (104); neutrophil-mediated killing of bacterium (7); antibacterial innate immune response (22)
Aspect: biological process
Evidence codes: IBA biological aspect of ancestor; IDA direct assay; IEA electronic annotation; IEP expression pattern; IGI genetic interaction; IMP mutant phenotype; ISS sequence or structural similarity; NAS non-traceable author statement; TAS traceable author statement

Genes annotated directly (78):
- RNF31 (ring finger protein 31): involved in, IDA PMID:19136968; IDA PMID:23806334; IDA PMID:28481331
- IL26 (interleukin 26): involved in, NAS PMID:34733265
- NOD1 (nucleotide binding oligomerization domain containing 1): involved in, IDA PMID:11058605; IDA PMID:12791997; IDA PMID:15653568; IBA; 1 more
- RNF213 (ring finger protein 213): involved in, IDA PMID:34012115; IEA
- ANKRD17 (ankyrin repeat domain 17): involved in, IDA PMID:23711367
- TAB3 (TGF-beta activated kinase 1 (MAP3K7) binding protein 3): involved in, IDA PMID:18079694
- EPPIN (epididymal peptidase inhibitor): involved in, IDA PMID:18331357
- LACRT (lacritin): involved in, IDA PMID:24942736; IBA
- NOD2 (nucleotide binding oligomerization domain containing 2): involved in, IDA PMID:12514169; IDA PMID:12626759; IDA PMID:15044951; IDA PMID:15653568; 3 more
- DEFB103A (defensin beta 103A): acts upstream of or within, IMP PMID:21115716 | involved in, IBA
- SHC1 (SHC adaptor protein 1): involved in, IMP PMID:20624904
- MIAT (myocardial infarction associated transcript): involved in, IDA (occurs in macrophage) PMID:34454184
- IKBKG (inhibitor of nuclear factor kappa B kinase regulatory subunit gamma): involved in, IDA PMID:22607974; IDA PMID:27777308
- XIAP (X-linked inhibitor of apoptosis): involved in, IDA PMID:29452636
- TLR4 (toll like receptor 4): involved in, TAS PMID:10426995; IGI with RNAcentral:URS000026261D_9606 (occurs in monocyte) in interaction with taxon 562 PMID:30321456
- LPO (lactoperoxidase): involved in, IDA PMID:12626341
- DEFB118 (defensin beta 118): involved in, TAS PMID:10588992
- CAMP (cathelicidin antimicrobial peptide): acts upstream of or within, IMP PMID:21115716 | involved in, TAS PMID:8681941; IEA
- FPR2 (formyl peptide receptor 2): involved in, IDA (occurs in macrophage) PMID:25505240
- GBP1 (guanylate binding protein 1): involved in, IDA PMID:31268602; IDA PMID:32510692; IDA PMID:32581219; ISS
- TLR9 (toll like receptor 9): involved in, NAS PMID:11130078
- SPN (sialophorin): acts upstream of or within, IDA PMID:10899905 | involved in, IBA
- S100A8 (S100 calcium binding protein A8): involved in, TAS PMID:22489132
- MPEG1 (macrophage expressed 1): involved in, IMP PMID:26402460; IMP PMID:33224153; IBA
- TAB2 (TGF-beta activated kinase 1 (MAP3K7) binding protein 2): involved in, IDA PMID:18079694
- DCD (dermcidin): involved in, IDA PMID:22262861; IBA
- HTN3 (histatin 3): involved in, IDA PMID:28261570; NAS PMID:3286634; NAS PMID:8336540; IEA
- ZG16B (zymogen granule protein 16B): involved in, IDA PMID:37216558
- COLEC12 (collectin subfamily member 12): involved in, IDA PMID:11564734
- MBL2 (mannose binding lectin 2): involved in, TAS PMID:2477488
- FCER2 (Fc epsilon receptor II): involved in, IDA PMID:7544003
- OAS1 (2'-5'-oligoadenylate synthetase 1): involved in, IMP (part of macrophage) in interaction with taxon 634955 PMID:30822544
- CFP (complement factor properdin): involved in, TAS PMID:8530058
- LALBA (lactalbumin alpha): involved in, TAS PMID:7644538
- S100A9 (S100 calcium binding protein A9): involved in, TAS PMID:22489132
- OAS3 (2'-5'-oligoadenylate synthetase 3): involved in, IMP (part of macrophage) in interaction with taxon 634955 PMID:30822544
- DEFB1 (defensin beta 1): acts upstream of or within, IMP PMID:21115716
- STAB1 (stabilin 1): involved in, IDA PMID:12077138; IEA
- ELANE (elastase, neutrophil expressed): involved in, IDA PMID:14705961
- MIR140 (microRNA 140): involved in, IDA (occurs in monocyte) in interaction with taxon 562 PMID:30321456
- GSDMA (gasdermin A): involved in, IDA PMID:35110732; IDA (part of pyroptotic inflammatory response) PMID:35110732; IDA PMID:35545676; IDA (part of pyroptotic inflammatory response) PMID:35545676; 1 more
- NAGK (N-acetylglucosamine kinase): involved in, IDA PMID:36002575
- DEFB127 (defensin beta 127): involved in, TAS PMID:10588992
- MICA (MHC class I polypeptide-related sequence A): involved in, IDA PMID:11485740; IDA PMID:11830641
- ISG15 (ISG15 ubiquitin like modifier): involved in, IMP PMID:22859821; IBA; IEA
- ANXA3 (annexin A3): involved in, IDA PMID:9497492
- TLR3 (toll like receptor 3): involved in, TAS PMID:10426995
- MAVS (mitochondrial antiviral signaling protein): involved in, IMP PMID:19631370
- SLAMF8 (SLAM family member 8): acts upstream of or within, ISS
- NOS2 (nitric oxide synthase 2): involved in, IMP PMID:9284131; ISS; IBA; IEA
- STAB2 (stabilin 2): involved in, IDA PMID:12077138; IEA
- RAB1A (RAB1A, member RAS oncogene family): involved in, IMP PMID:22939626
- TLR6 (toll like receptor 6): involved in, TAS PMID:10426995
- S100A14 (S100 calcium binding protein A14): involved in, IEP PMID:17625598
- RIPK2 (receptor interacting serine/threonine kinase 2): involved in, IDA PMID:16824733; IDA PMID:29452636; IEA
- CXCL13 (C-X-C motif chemokine ligand 13): involved in, IDA PMID:17562761
- LCN2 (lipocalin 2): involved in, IDA PMID:27780864
- LYG2 (lysozyme g2): involved in, IDA in interaction with taxon 1270 PMID:21093056
- MAP3K7 (mitogen-activated protein kinase kinase kinase 7): involved in, IDA PMID:11460167
- HTN1 (histatin 1): involved in, NAS PMID:3286634; NAS PMID:8336540; IEA
- S100A12 (S100 calcium binding protein A12): involved in, TAS PMID:18443896
- LYZ (lysozyme): involved in, IDA in interaction with taxon 1270 PMID:21093056
- MYD88 (MYD88 innate immune signal transduction adaptor): involved in, IMP PMID:20219467
- DEFB4A (defensin beta 4A): acts upstream of or within, IMP PMID:21115716 | involved in, IBA
- DEFB130B (defensin beta 130B): involved in, IBA; IEA
- ROMO1 (reactive oxygen species modulator 1): involved in, IDA in interaction with taxon 1773 PMID:22083756
- DEFB130A (defensin beta 130A): involved in, IBA; IEA
- GNLY (granulysin): involved in, IDA in interaction with taxon 1773 PMID:9756476; IEA; IBA
- SLC30A1 (solute carrier family 30 member 1): involved in, IDA PMID:32441444
- IRGM (immunity related GTPase M): involved in, IMP (occurs in macrophage) in interaction with taxon 33892 PMID:16888103; IMP PMID:19165925; IDA PMID:25891078; IDA (part of positive regulation of autophagy) PMID:25891078; 3 more
- OAS2 (2'-5'-oligoadenylate synthetase 2): involved in, IMP (part of macrophage) in interaction with taxon 634955 PMID:30822544
- NLRC4 (NLR family CARD domain containing 4): involved in, IDA PMID:15107016; IBA; IEA
- RBCK1 (RANBP2-type and C3HC4-type zinc finger containing 1): involved in, IMP PMID:28481331
- ZNFX1 (zinc finger NFX1-type containing 1): involved in, IMP PMID:33876776
- SHARPIN (SHANK associated RH domain interactor): involved in, IDA PMID:28481331
- CASP4 (caspase 4): involved in, IDA PMID:25119034; IDA (part of non-canonical inflammasome complex assembly) PMID:25119034; IDA PMID:32510692; IDA PMID:37993712; 1 more
- LYZL6 (lysozyme like 6): involved in, IMP PMID:24013621; IMP PMID:28182716
- GBP6 (guanylate binding protein family member 6): involved in, ISS (occurs in macrophage)

Genes annotated directly: involved in, IEA (10):
SLC9A9 STATH DEFB136 GBP5 RAB14 TREM2 LEAP2 DHX15 NR1H4 PYCARD

Genes annotated directly: involved in, IBA (11):
CHGA, DEFB109B, DEFB110, DEFB114, DEFB133, EPX, GSDMB, GSDMC, GSDMD, MPO, NAIP

Genes annotated directly: involved in, ISS; IEA (6):
- AKIRIN2 (akirin 2)
- CEBPB (CCAAT enhancer binding protein beta)
- IFNE (interferon epsilon)
- PRKCD (protein kinase C delta)
- SLC11A1 (solute carrier family 11 member 1)
- SYK (spleen associated tyrosine kinase)

Genes annotated directly: involved in, ISS (8):
- LYST (lysosomal trafficking regulator)
- GBP2 (guanylate binding protein 2)
- GBP7 (guanylate binding protein 7)
- MIR223 (microRNA 223)
- CASP1 (caspase 1)
- NLRP1 (NLR family pyrin domain containing 1)
- WFDC12 (WAP four-disulfide core domain 12)
- GBP3 (guanylate binding protein 3)

Shown not to apply (1):
- LYZL4 (lysozyme like 4): involved in, ISS

Complexes and other annotated entities (2):
- hsa-miR-155-5p: involved in, IDA PMID:20219467
- Interleukin-26 complex: involved in, NAS PMID:34733265

Further genes annotated to more specific terms (168):
ADAM17 ADGRB1 ADM ANG APOL1 APP AQP1 AZU1 B2M BPI BPIFA1 CALCA CRP CST11 CTSG CXCL6 DAO DEFA1 DEFA3 DEFA4 DEFA5 DEFA6 DEFB104A DEFB106A DEFB115
DEFB116 DEFB119 DEFB121 DEFB123 DEFB125 DEFB126 DEFB128 DEFB129 DEFB132 DEFB134 DEFB135 DMBT1 DROSHA F2 FAU FCN2 FGA FGB FGR GALP GBP4 GPR15LG H2BC10 H2BC11 H2BC12
H2BC12L H2BC13 H2BC14 H2BC15 H2BC17 H2BC18 H2BC19P H2BC20P H2BC21 H2BC26 H2BC3 H2BC5 H2BC9 HAMP HAVCR2 HLA-A HLA-E HMGB2 IGHA1 IGHA2 IGHD IGHE IGHG1 IGHG2 IGHG3
IGHG4 IGHM IGKV3-20 IL12A IL12B IL17A IL17F IL18 IL18R1 IL18RAP IL1B IL23A IL23R IL33 IL6 IL6R IL7R JCHAIN KLK5 KLK7 KRT6A LBP LCE3A LCE3B LCE3C
LTF LYG1 LYPD8 MARCHF2 MIRLET7B MR1 NFKB1 NFKBIZ NLRP6 NPY OPTN PCYOX1L PGLYRP1 PGLYRP2 PGLYRP3 PGLYRP4 PI3 PLA2G1B PLA2G2A PLA2G6 PPP1R11 PRB3 PRKD1 RARRES2 RASGRP4
REG3G RNASE1 RNASE10 RNASE11 RNASE12 RNASE13 RNASE3 RNASE4 RNASE6 RNASE7 RNASE8 RNASE9 RPL30 RPL39 RPS19 SELP SEMG1 SEMG2 SERPINE1 SLC15A2 SLPI SPRR2A SSC5D STING1 TAC1
TF TFEB TIRAP TLR2 TNFRSF14 TRAV27 TREM1 TSLP UMOD VIP WFDC10A WFDC10B WFDC11 WFDC13 WFDC2 WFDC3 WFDC5 WFDC9
